# CAL51 BREAST TenPx01

Organism: Homo sapiens
Source: Enrichr library CCLE Proteomics 2020
Set type: proteins with high abundance in a cell line or tissue by mass spectrometry
Resource: https://portals.broadinstitute.org/ccle

Genes (222):
COL12A1, FLRT3, GTF3C4, NR2F2, RYK, COL26A1, DCAF12L1, AKAP5, ITM2C, CD83, ARL4A, WSB1, MBOAT1, PBRM1, SH3GL2, TIMELESS, NATD1, RFX2, UNC5C, NRM, PRMT9, DDAH2, MAP3K1, SGK2, PPP1R13B,
LGALS2, BARD1, HELLS, GPC4, IER3IP1, TCTN3, PIAS4, MDK, AKAP19, AEBP2, GPX7, KIF18B, MRAS, SUZ12, MCM9, FHAD1, MYH3, ZMYM3, CACNB3, ABCA7, PLXND1, DPP10, PIF1, MXRA5, LIN28A,
ABCA3, CENPV, FCGRT, GLYR1, CBY1, XXYLT1, VASH1, ZNF292, SLC47A1, MMP3, NKX2-5, CEP78, THRA, ABCC6, NCKAP5, HMGA2, HMGN3, DACH1, NSD2, ZNF121, SENP1, TENT4A, H2BC1, ITIH3, BMPR1A,
KANSL3, CALB1, H2AX, MOXD1, KAT6A, UBE3D, PLA2G7, MSH3, RAB34, USP46, PCDHB2, SDC2, RIPOR2, TMEM47, ZNF280D, PLBD1, CCNL2, LGR4, PCED1B, ZFP37, CNN1, ATP8A1, PPM1D, SUV39H2, BAP18,
MCRS1, KDM3B, ANAPC2, CLDN18, CHD3, H2BC11, ANKRD46, CCND1, CDC27, WDR19, SEMA3D, CHST6, STRADB, GPC3, BACC1, ZBTB40, FABP3, MMP16, EPC1, SNRPE, SOSTDC1, H1-5, ITM2B, HAPLN1, H1-2,
PAQR7, SCAI, TPGS1, DAPK1, DHX40, PWWP2A, H1-3, GLB1L2, ARID2, NRSN2, STRBP, SOX17, BEND3, ALDH8A1, MCF2L, NETO2, IFFO2, MECOM, DOLK, USP12, RCOR2, TOP2B, HOXC13, SOX4, CBX5,
GUCY1B1, CASKIN1, H4C1, MTUS2, CENPI, KLHL22, CLIC5, CENPN, RFC5, SCIN, COL25A1, ROBO2, POU3F3, POGZ, C1orf226, HOXA11, PRODH, SYNE2, ANAPC1, OGFOD3, STX1B, GAREM1, PRRX2, SGMS1, EPC2,
SH3RF3, TWSG1, CD320, CCDC71, JAKMIP2, CCDC138, HIPK3, CENPO, HSD17B2, SH2D2A, ANAPC7, GSTM3, TMEM231, HNRNPLL, PLS3, FANCD2, SLC60A2, RNLS, ADCY5, SMC1B, CRPPA, LRIG2, PDE3A, PATZ1, SMARCAD1,
EML1, PDS5A, KAT7, TRPC6, TIMM17B, GTF3C6, DDX50, PDE5A, GTF3C3, F2R, TNFRSF13B, NR2F1, ZNF770, H3C1, ZNF644, GPBP1, SRP14, CTCF, SEPSECS, CEP135, PIAS1, CAPN6
